Organism: Gallus gallus
Source: Gene Ontology annotations
Aspect: biological process
Evidence codes: IBA biological aspect of ancestor; IEA electronic annotation

Genes annotated directly (5):
- FUCA2 (alpha-L-fucosidase 2): involved in, IBA; IEA
- GLA (galactosidase alpha): involved in, IBA
- GBA2 (glucosylceramidase beta 2): involved in, IEA
- NAGA (alpha-N-acetylgalactosaminidase): involved in, IBA
- FUCA1 (alpha-L-fucosidase 1): involved in, IBA; IEA

GO term: glycoside catabolic process
The chemical reactions and pathways resulting in the breakdown of glycosides, compounds in which a glycosyl group is substituted into a hydroxyl, thiol or selenol group in another compound.
Identifier: GO:0016139
Synonyms: glycoside breakdown; glycoside catabolism; glycoside degradation; O-glycoside breakdown; O-glycoside catabolic process; O-glycoside catabolism
Parent terms: is a glycoside metabolic process; is a glycosyl compound catabolic process
